cholesterol transfer activity
Bos taurus, Gene Ontology annotations

Removes cholesterol from a membrane or a monolayer lipid particle, transports it through the aqueous phase while protected in a hydrophobic pocket, and brings it to an acceptor membrane or lipid particle.

Identifier: GO:0120020
Synonyms: cholesterol carrier activity
Parent terms: is a sterol transfer activity
Aspect: molecular function
Evidence codes: IBA biological aspect of ancestor; IDA direct assay; IEA electronic annotation; ISS sequence or structural similarity

Genes annotated directly (6):
- STAR (steroidogenic acute regulatory protein): enables, IEA; ISS
- APOA1 (apolipoprotein A1): contributes to, IEA | enables, IEA; IBA
- MTTP (microsomal triglyceride transfer protein): enables, IDA PMID:15897609; IEA
- ABCG5 (ATP binding cassette subfamily G member 5): contributes to, IBA
- APOA2 (apolipoprotein A2): contributes to, IEA
- SCP2 (sterol carrier protein 2): enables, ISS

Genes annotated directly: enables, IBA; IEA (4):
- APOA4 (apolipoprotein A4)
- APOB (apolipoprotein B)
- APOE (apolipoprotein E)
- STARD5 (StAR related lipid transfer domain containing 5)

Genes annotated directly: enables, IEA (10):
A0AAA9SJ06, ABCA1, ABCG1, GRAMD1C, LOC132345653, NPC1, NPC2, OSBPL2, STARD3NL, TCAP
